intracellular protein transport
Candida tropicalis MYA-3404, Gene Ontology annotations

The directed movement of proteins in a cell, including the movement of proteins between specific compartments or structures within a cell, such as organelles of a eukaryotic cell.

Identifier: GO:0006886
Parent terms: is a protein transport; is a intracellular transport; part of intracellular protein localization
Child terms with annotated genes: protein import into nucleus (2); protein export from nucleus (3); protein targeting to vacuole (9); endocytosed protein transport to vacuole (1); intracellular protein transmembrane transport (8)
Aspect: biological process
Evidence codes: IEA electronic annotation

Genes annotated directly: acts upstream of or within, IEA (68):
- APL2 (Apl2p)
- APL4 (Apl4p)
- APM1 (Apm1p)
- APM4 (Apm4p)
- APS3 (Aps3p)
- ARF1 (Arf1p)
- ARF2 (Arf family GTPase)
- CHC1 (clathrin heavy chain)
- CLC1 (Clc1p)
- CRM1 (exportin)
- CTRG_00002 (uncharacterized protein)
- CTRG_00479 (uncharacterized protein)
- CTRG_00950 (uncharacterized protein)
- CTRG_01120 (uncharacterized protein)
- CTRG_01189 (uncharacterized protein)
- CTRG_01345 (uncharacterized protein)
- CTRG_01390 (uncharacterized protein)
- CTRG_01393 (uncharacterized protein)
- CTRG_02004 (uncharacterized protein)
- CTRG_02141 (coatomer subunit alpha)
- CTRG_02389 (uncharacterized protein)
- CTRG_02439 (uncharacterized protein)
- CTRG_02889 (uncharacterized protein)
- CTRG_02997 (uncharacterized protein)
- CTRG_03467 (uncharacterized protein)
- CTRG_03680 (uncharacterized protein)
- CTRG_03973 (importin-alpha export receptor)
- CTRG_04169 (uncharacterized protein)
- CTRG_04361 (t-SNARE syntaxin)
- CTRG_04645 (karyopherin beta)
- CTRG_04738 (uncharacterized protein)
- CTRG_04809 (uncharacterized protein)
- CTRG_04918 (uncharacterized protein)
- CTRG_05081 (uncharacterized protein)
- CTRG_05082 (uncharacterized protein)
- CTRG_05453 (uncharacterized protein)
- CTRG_05659 (GTPase-activating protein)
- CTRG_05689 (translocon subunit)
- CTRG_05750 (uncharacterized protein)
- GGA2 (phosphatidylinositol 4-phosphate-binding protein)
- GSP1 (Ran GTPase)
- HSE1 (ESCRT-0 subunit protein)
- KAP120 (Kap120p)
- MTR10 (Mtr10p)
- NMD5 (Nmd5p)
- PEP12 (SNAP receptor)
- RET2 (coatomer subunit delta)
- SAR1 (Arf family GTPase)
- SEC21 (coatomer subunit gamma)
- SEC23 (GTPase-activating protein)
- SEC24 (COPII subunit)
- SEC26 (coatomer subunit beta)
- SEC27 (coatomer subunit beta')
- SEC34 (Golgi transport complex subunit)
- SRP101 (Signal recognition particle receptor subunit alpha)
- SSO2 (syntaxin)
- TIM17 (protein transporter)
- TIM23 (protein transporter)
- TIM44 (protein translocase subunit)
- TLG2 (Tlg2p)
- TOM20 (Tom20p)
- TOM22 (Tom22p)
- TOM7 (Tom7p)
- USO1 (Uso1p)
- VPS16 (tethering complex subunit)
- VPS27 (ESCRT-0 subunit protein)
- VPS41 (Vps41p)
- VTI1 (v-SNARE protein)

Further genes annotated to more specific terms (21):
ATG9, CTRG_00008, CTRG_00357, CTRG_05237, CTRG_05713, CTRG_05804, KAR2, MLP1, PEX1, PEX13, PEX14, PEX5, PEX7, SNF7, SPO72, VPS1, VPS21, VPS36, VPS4, YPT52, YPT53
